Phenotype: abnormally ventrally curved tail
Species: Xenopus tropicalis
Database: Xenbase phenotype annotations
Description: Abnormal(ly) curved ventral of tail (Temporary definition).
Identifier: XPO:0115547

Genes whose perturbation gives this phenotype (12):
- acvr1 (activin A receptor type 1): CRISPR PMID:27219625
- calhm2 (calcium homeostasis modulator 2): morpholino injection PMID:17112317
- fsaf1 (40S small subunit processome assembly factor 1): morpholino injection PMID:17112317
- heatr5b (HEAT repeat containing 5B): morpholino injection PMID:17112317
- lefty1 (left-right determination factor 1): morpholino injection PMID:17112317
- mfge8 (milk fat globule-EGF factor 8 protein): morpholino injection PMID:17112317
- pard6g (par-6 family cell polarity regulator gamma): morpholino injection PMID:17112317
- pced1a (PC-esterase domain containing 1A): morpholino injection PMID:17112317
- smad10 (SMAD family member 10): morpholino injection PMID:17112317
- wnt5b (Wnt family member 5B): morpholino injection PMID:17112317
- ywhab (tyrosine 3-monooxygenase/tryptophan 5-monooxygenase activation protein beta): morpholino injection PMID:17112317
- znf674 (zinc finger protein 674): morpholino injection PMID:17112317
